# negative regulation of nervous system process

Organism: Homo sapiens
Source: Harmonizome dataset GO Biological Process Annotations 2025
Set type: biological process
Association: gene-biological process associations from curated gene annotations
Measurement: association by literature curation

Genes (7):
CCN3, EIF2AK3, GLRA1, JAM2, TAC4, TMEM98, TNFRSF21

Link: http://amigo.geneontology.org/amigo/term/GO:0031645
